ASCL1 (achaete-scute family bHLH transcription factor 1)
Homo sapiens, ChEA3 tissue library, circulatory

Content: genes co-expressed with the factor in samples of this tissue

Co-expressed genes (300):
AC023128.2, RP11-726G23.12, RP11-665E10.5, KRTAP26-1, IQCF4P, RP11-490P13.2, SIGLEC26P, OR4D8P, TRAV8-6, OR52J2P, DDX39AP1, IGLV1-62, OR1A2, KRTAP22-1, RP11-104D21.1, CTD-2526L21.2, NDUFA12P1, OR5AP2, RARRES2P8, RP11-10A2.1, RP11-93B21.1, RP11-321E2.5, RP11-196G18.1, IGHV3-29, TPMTP4,
DUX4L47, RP11-778D9.9, RP3-431P23.2, USP17L6P, MMD2, RP11-463J7.3, TRBV21OR9-2, OR4A42P, MTCO2P23, AL357140.1, OR2V2, CLPSL1, VENTXP7, RP11-63K6.5, MESTP4, TCP11X2, AF228730.8, MRPL2P1, PLA2G2E, ABHD17AP9, FABP1, AC009494.3, AC078899.4, PRAMEF33, RP11-678G14.5,
AC092578.1, OR1L1, GBX1, OR9A1P, HIGD1AP4, AC114973.1, OR8B10P, LHFPL7, RP11-217F16.1, GPR139, RP11-328P23.3, KB-1247B1.1, SLC25A5P9, RP11-146D12.5, RP11-338L22.3, KRT8P40, TUBB8P3, MBD3L1, SDR42E1P5, RP11-554D15.2, RP11-396C23.3, IGKV1OR2-2, RP11-65E22.2, KB-1125A3.13, TMCC1P1,
PSMC1P6, SLC25A38P1, OR13C6P, AC092421.1, RP11-804H8.5, STRCP1, UBE2DNL, BARHL2, CNN2P11, MYOD1, STAG3, MTATP6P3, STAG3L5P, CH507-254M2.4, CCNJP1, RP11-433C9.3, CDCP2, VDAC1P10, TRAV8-3, KB-1572G7.5, SDHDP2, RP11-434C1.5, BPIFA3, AWAT1, RP11-317G22.2,
CPAMD8, CTA-313A17.2, PATE1, PRR9, CTC-447K7.1, GPHB5, BOD1L2, AC009961.5, OR1E3, AC139712.2, EQTN, MTND4LP14, NGB, AC005488.11, ELOCP28, STMN1P2, LRRC18, STKLD1, AC255093.1, TCP10L2, ST8SIA3, TMEM63A, FAM220BP, NWD2, RP11-314N13.10,
NUCLEOLINP2, TRIM53BP, AC002553.4, RP11-460N20.3, DDI1, PDIA3P2, PGAM1P1, POLR2J2, OR52E7P, SLC47A1P1, WFDC9, RP11-132G19.3, DOC2B, RP11-252A24.8, GOLGA2P3Y, TSPY5P, RP11-407P18.1, MTCO1P1, RREB1, FABP4, FAM135B, RP11-848G14.5, HIGD1AP15, BMS1P17, OR5F2P,
AC096921.2, SPATA31D1, RP11-382N13.4, MTARC1, PLEKHM1P1, MYORG, PAICSP6, DTX1, RP11-205M3.1, BMS1P19, KRTAP3-1, ACTG1P12, PGPEP1, IGLV3-15, OR1K1, GHR, RPL17P19, KLKP1, CENPUP1, KLK4, TRARG1, SIGLEC16, USP17L9P, AP000347.2, CFAP65,
RP11-216P16.4, NMNAT1P4, AC103563.4, OR8G2P, RP1-92C4.1, SSX8P, MPPED1, KB-226F1.5, BPIFB5P, CEACAMP5, LDHBP3, TMBIM7P, NUTM2A, AC006499.6, WASH5P, AC003002.4, NUTM2B, NUTM2D, RPL32P3, SLC19A3, RP11-230C9.1, ACVR1C, RRM2P4, AL590762.10, RP11-99A14.1,
SH3GL1P1, TLDC2, OR2T1, XXBAC-B476C20.11, CLSTN2, TSPO2, USH1C, RPS23P6, SFXN5, AC004837.3, RP11-466J24.1, IGSF5, GSTA2, AC124914.3, SPDYE2B, FABP3P2, TSHZ2, AQP7, CCL21, RP11-566K19.5, SPZ1, CSAD, CRIPTOP6, NOS1, RP3-449O17.1,
NR2E3, HEMK1, FAM181B, MPZ, ANKRD20A5P, SHISA6, CTD-2037K23.1, LIPE, MUC5B, POLR2J3, PKLR, PHKG1P1, RP5-1170D6.1, ADRA1A, RP11-203I2.2, BRD7P1, HMGB3P11, BIRC8, RPS21P1, ATP5MFP3, RP11-236F9.2, RP11-585F1.8, RP11-405F3.2, RP11-381O7.3, AC091492.2,
RP5-1174J21.2, FAM90A24, RP11-335E8.1, PDHA2, RP5-1050K3.3, RYR1, ITIH5, IGSF21, NUTM2G, CER1, NME9, TTC6, SLC5A12, RP11-232D9.2, MYBPC1, RNF138P1, TNR, SPDYE10, RP11-108K14.8, TRIM15, NPIPB5, TMEM229B, GLUL, AC015922.5, PPP1R26P4,
CNN2P10, ALDH7A1P2, ZNF562, L3MBTL1, AGO2, CT47A12, DNHD1, RP11-9J18.1, HMGN2P39, RP11-235E17.2, GAPDHP45, RP11-484L7.2, PRPS1P1, PDP2, AC073052.1, RP11-1264N5.1, RP11-642E20.2, CTNNA2, AC005609.2, HERC2P4, UGT3A1, PRAMEF5, HSPE1P26, SDK1, RP11-317F20.2
